Organism: Homo sapiens
Source: Enrichr library Rummagene signatures
Set type: gene sets mined from supplementary tables of open-access papers
Resource: https://rummagene.com/

Labelled down (241):
CC2D1A CCN1 CES2 CFI CILK1 CRY2 CYBA CYP3A5 DAG1 DECR2 DIAPH1 DLG3 DNMBP DOCK5 DUSP22 DUSP4 E2F1 E2F3 EDN1 EGFR EHD4 EIF2AK3 ENC1 EPHA1 ERBB3
EXOSC5 EZH2 F2RL1 FA2H FBP1 FBXO25 FMO5 FOSL2 FOXC1 FZD5 GALNT6 GDF15 GFUS GJB1 GNG2 GPC1 GPRC5A GPRC5C GPT GULP1 H1-0 HAMP HCFC1 HDAC11 HES6
HLA-DMA HMGA1 HPD HTR3A IDE IGSF9 IL15RA IL1R2 IL27RA IQGAP2 ITGA6 ITGB6 ITPKA ITPRID2 JUN KANK2 KCNQ1 KIF1C KLF4 KLF6 LAMP3 LGALS2 LGR4 LMO4 LRRK1
LSR LTF LYN MAPK6 MARVELD3 MERTK MET MGAT5 MGLL MICA MICALL1 MICB MKNK1 MLEC MPST MPV17L MSRA MTR MUC1 MYO1C NDOR1 NEDD4 NEDD4L NET1 NFE2L3
NFKB2 NME1-NME2 NME2 NME2P1 NOL6 NOSTRIN NPAS2 NR5A2 NUDT8 OASL OCLN ODAM OGFRL1 ONECUT1 OSBPL3 OSMR OTC OTUD7B OTX1 OVOL1 PACS1 PAQR7 PBLD PDP1 PHYHD1
PIEZO1 PLA2G10 PLA2G1B PLBD1 PLEK2 PMEL POLD1 POLD4 POLE4 PPARD PPM1J PPRC1 PRDM16 PROX1 PSMB10 PSTPIP2 PTPN14 PYGL RAB11FIP4 RAB27B RAF1 RASEF RASGRP3 RBM38 RBPJ
REEP6 RELB RETSAT RHOD RHOU RIMS3 RIPK3 RNASE1 RNF144B RPS6KB2 RRAD RTN4R SAMHD1 SAV1 SEL1L3 SERPINA3 SERPINB1 SGK1 SGSH SHANK2 SIPA1 SKA3 SLC16A7 SLC19A1 SLC22A10
SLC22A23 SLC22A25 SLC22A9 SLC25A15 SLC25A37 SLC26A9 SLC35E1 SLC9A1 SMAD1 SMAD6 SMAGP SMARCD2 SMO SMPDL3B SNX33 SP100 SP110 SPATA13 SPRY1 SPTBN5 SRPK1 TANC1 TARBP2 TBC1D16 TC2N
TCEA3 TCF3 TCIRG1 TET3 TGIF2 TK1 TLR3 TM4SF1 TMC7 TMCO4 TMEM97 TMPRSS2 TNFRSF10A TNFRSF10B TNFRSF10C TNFRSF10D TPBG TPD52L1 TRABD TRAF4 TRAF7 TRIM31 TRIM45 TRPM4 TSKU
TST TTC7A UBD USP54 VTN VWA2 WDR77 WWC1 YAP1 ZBTB16 ZFHX3 ZFP36L1 ZMIZ2 ZNF444 ZNF598 ZYX

Set: PMC6547541-13059 2019 1713 MOESM2 ESM.xlsx-Eig DN-Unnamed 25
Study: PMC6547541
